# PMC5668291-41598 2017 14568 MOESM2 ESM.xls-Lce Vs Lco Up-Regulated Genes-Gene

Organism: Homo sapiens
Source: Enrichr library Rummagene signatures
Set type: gene sets mined from supplementary tables of open-access papers
Resource: https://rummagene.com/

Labelled up (60):
- ADAMTS15 (ADAM metallopeptidase with thrombospondin type 1 motif 15)
- ALDH9A1 (aldehyde dehydrogenase 9 family member A1)
- AREG (amphiregulin)
- ASNS (asparagine synthetase (glutamine-hydrolyzing))
- C1QTNF7 (C1q and TNF related 7)
- C4BPA (complement component 4 binding protein alpha)
- CA1 (carbonic anhydrase 1)
- CA2 (carbonic anhydrase 2)
- CCR10 (C-C motif chemokine receptor 10)
- CFH (complement factor H)
- CHAC1 (ChaC glutathione specific gamma-glutamylcyclotransferase 1)
- CRABP2 (cellular retinoic acid binding protein 2)
- DNAJC6 (DnaJ heat shock protein family (Hsp40) member C6)
- ENPEP (glutamyl aminopeptidase)
- FMO1 (flavin containing dimethylaniline monoxygenase 1)
- GRHL3 (grainyhead like transcription factor 3)
- HOXB3 (homeobox B3)
- HOXB4 (homeobox B4)
- HOXB6 (homeobox B6)
- HOXB8 (homeobox B8)
- HOXC6 (homeobox C6)
- HSPB1 (heat shock protein family B (small) member 1)
- IL1A (interleukin 1 alpha)
- LRP12 (LDL receptor related protein 12)
- LTF (lactotransferrin)
- LYZ (lysozyme)
- MAT1A (methionine adenosyltransferase 1A)
- MFSD2A (MFSD2 lysolipid transporter A, lysophospholipid)
- MMP1 (matrix metallopeptidase 1)
- MMP13 (matrix metallopeptidase 13)
- MZB1 (marginal zone B and B1 cell specific protein)
- PBLD (phenazine biosynthesis like protein domain containing)
- PCDH8 (protocadherin 8)
- PCSK9 (proprotein convertase subtilisin/kexin type 9)
- PITX2 (paired like homeodomain 2)
- PLA2G12B (phospholipase A2 group XIIB)
- PLA2G2F (phospholipase A2 group IIF)
- PLA2G3 (phospholipase A2 group III)
- PLCXD3 (phosphatidylinositol specific phospholipase C X domain containing 3)
- PLSCR4 (phospholipid scramblase 4)
- PNLIPRP2 (pancreatic lipase related protein 2 (gene/pseudogene))
- PRNP (prion protein (Kanno blood group))
- PYCARD (PYD and CARD domain containing)
- REG3G (regenerating family member 3 gamma)
- RNF128 (ring finger protein 128)
- SERPINB2 (serpin family B member 2)
- SFTPD (surfactant protein D)
- SLC14A1 (solute carrier family 14 member 1 (Kidd blood group))
- SPAM1 (sperm adhesion molecule 1)
- SPINK1 (serine peptidase inhibitor Kazal type 1)
- TFF2 (trefoil factor 2)
- TMEM229A (transmembrane protein 229A)
- TNFRSF11A (TNF receptor superfamily member 11a)
- TNFRSF17 (TNF receptor superfamily member 17)
- TNFSF13B (TNF superfamily member 13b)
- TRPV6 (transient receptor potential cation channel subfamily V member 6)
- TUBA3C (tubulin alpha 3c)
- TUBA3D (tubulin alpha 3d)
- UGT2A3 (UDP glucuronosyltransferase family 2 member A3)
- XKRX (XK related X-linked)

Study: PMC5668291
